# FAM9A

Organism: Homo sapiens
Source: Enrichr library BioPlex 2017
Set type: proteins that physically interact with the named protein or belong to its complex
Resource: http://bioplex.hms.harvard.edu/

Genes (12):
ACAD11, AFF4, AP3B1, CAVIN1, CWC22, GOPC, MLLT3, NAF1, NAP1L3, NOLC1, PNN, SRRM2
